Organism: Homo sapiens
Source: DSigDB
Evidence: approved drug, ChEMBL activity

Targets (3):
- CYP1A2 (cytochrome P450 family 1 subfamily A member 2)
- CYP2C9 (cytochrome P450 family 2 subfamily C member 9)
- CYP3A4 (cytochrome P450 family 3 subfamily A member 4): Potency 3981.1 nM; Potency 15848.9 nM; AC50 3981.07 nM

Compound: isoniazid
